familial hemiplegic migraine 3
Homo sapiens, Alliance of Genome Resources disease annotations

A familial hemiplegic migraine that has material basis in heterozygous mutation in SCN1A on 2q24.3.

Identifier: DOID:0111183
Synonyms: familial hemiplegic migraine, type 3; FHM3; MHP3
Parent terms: is a familial hemiplegic migraine
Evidence codes: IAGP association of genotype and phenotype

Associated genes (1):
- SCN1A (sodium voltage-gated channel alpha subunit 1): implicated, IAGP
